Bacterial Cystathionine gamma-synthase (Bact metB)
Therapeutic Target Database, literature-reported target

Gene: Bact metB
Synonyms: metB; O-succinylhomoserine (Thiol)-lyase; CGS
Class: Alkyl aryl transferase
EC number: EC 2.5.1.48
Function: Catalyzes the formation of L-cystathionine from O- succinyl-L-homoserine (OSHS) and L-cysteine, via a gamma- replacement reaction. In the absence of thiol, catalyzes gamma- elimination to form 2-oxobutanoate, succinate and ammonia.

Drugs by highest clinical status
Preclinical: GW-3333 (inhibitor)
Investigative: N'-Pyridoxyl-Lysine-5'-Monophosphate (inhibitor)
